microRNA set: tube development (GO:0035295)
Species: Mus musculus
Database: miEAA, GO Annotations indirect mature

microRNAs (3):
mmu-miR-1264-3p, mmu-miR-3963, mmu-miR-687
